Organism: Mus musculus
Source: Mouse Genome Informatics, Mammalian Phenotype annotations of single-gene genotypes

Genes whose perturbation gives this phenotype (21):
- Acox1 (acyl-Coenzyme A oxidase 1, palmitoyl): Acox1<tm1Jkr>/Acox1<tm1Jkr> PMID:8798738
- Apc (APC, WNT signaling pathway regulator): Apc<Min>/Apc<+> PMID:2296722; Apc<tm2Tno>/Apc<+> PMID:14522940
- Apoe (apolipoprotein E): Apoe<tm1Unc>/Apoe<tm1Unc> PMID:16051453; Apoe<tm1(APOE*2)Mae>/Apoe<tm1(APOE*2)Mae> PMID:9649566; Apoe<tm1Unc>/Apoe<tm1Unc> PMID:12454276
- Cavin1 (caveolae associated 1): Cavin1<tm1Pfp>/Cavin1<tm1Pfp> PMID:18840361
- Ces1g (carboxylesterase 1G): Ces1g<tm1Reli>/Ces1g<tm1Reli> PMID:22806626
- Coq8a (coenzyme Q8A): Coq8a<tm1.1Ics>/Coq8a<tm1.1Ics> PMID:27499294
- Cpt1c (carnitine palmitoyltransferase 1c): Cpt1c<tm1Mdln>/Cpt1c<tm1Mdln> PMID:16651524
- Cyb5r4 (cytochrome b5 reductase 4): Cyb5r4<tm1Hfb>/Cyb5r4<tm1Hfb> PMID:15247412
- Dlk1 (delta like non-canonical Notch ligand 1): Dlk1<tm1Hsul>/Dlk1<tm1Hsul> PMID:12101250
- Kdm3a (lysine (K)-specific demethylase 3A): Kdm3a<tm1.1Yzha>/Kdm3a<tm1.1Yzha> PMID:19194461
- Lepr (leptin receptor): Lepr<db>/Lepr<db> PMID:15685168
- Lmf1 (lipase maturation factor 1): Lmf1<Gt(OST195742)Lex>/Lmf1<Gt(OST195742)Lex> PMID:25302068
- Lpl (lipoprotein lipase): Lpl<tm1Sem>/Lpl<tm1Sem> PMID:7759497
- Lrp6 (low density lipoprotein receptor-related protein 6): Lrp6<tm1Arma>/Lrp6<tm1Arma> PMID:24506864
- Nos3 (nitric oxide synthase 3, endothelial cell): Nos3<tm1Unc>/Nos3<tm1Unc> PMID:11457755
- Pparg (peroxisome proliferator activated receptor gamma): Pparg<tm1Auw>/Pparg<tm1Auw> PMID:14603033
- Rasa3 (RAS p21 protein activator 3): Rasa3<scat>/Rasa3<scat> PMID:22773809
- Rrm2b (ribonucleotide reductase M2 B (TP53 inducible)): Rrm2b<Gt(OST85254)Lex>/Rrm2b<Gt(OST85254)Lex> PMID:15723268
- Slc37a4 (solute carrier family 37 (glucose-6-phosphate transporter), member 4): Slc37a4<tm1Jyc>/Slc37a4<tm1Jyc> PMID:12925567
- Slc52a3 (solute carrier protein family 52, member 3): Slc52a3<tm2a(KOMP)Wtsi>/Slc52a3<tm2a(KOMP)Wtsi> PMID:27272163
- Wrn (Werner syndrome RecQ like helicase): Wrn<tm1Led>/Wrn<tm1Led> PMID:16330174

Phenotype: hyperlipidemia
abnormally high concentration of lipids in the circulating blood
Identifier: MP:0001548
Synonyms: hyperlipaemia; hyperlipemia; hyperlipidaemia; lipaemia; lipemia
Parent terms: is a abnormal circulating lipid level; is a increased lipid level
